GO term: calcium- and calmodulin-responsive adenylate cyclase activity
Species: Pseudomonas aeruginosa PAO1
Database: Gene Ontology annotations
Description: Catalysis of the reaction: ATP = 3',5'-cyclic AMP + diphosphate, stimulated by calcium-bound calmodulin.
Identifier: GO:0008294
Synonyms: calcium- and calmodulin-responsive adenylyl cyclase activity; calcium/calmodulin-responsive adenylate cyclase activity
Parent terms: is a adenylate cyclase activity
Aspect: molecular function
Evidence codes: IEA electronic annotation

Genes annotated directly (1):
- exoY (adenylate cyclase): enables, IEA
